Organism: Homo sapiens
Source: Enrichr library GeDiPNet 2023
Set type: genes associated with a disease
Resource: http://gedipnet.bicnirrh.res.in/

Genes (225):
ABRAXAS1, ACOXL, ADAMTS16, ADARB2, AKT1, AKT2, ALOX12B, ALOX5, ANKLE1, ANXA3, AQP3, AREG, ARL11, ATAD5, ATF3, ATG5, ATG7, ATM, ATP7B, ATR, ATXN2, BABAM1, BAP1, BARD1, BCL9,
BIRC5, BNC2, BOD1L1, BRAF, BRCA1, BRCA2, BRIP1, BUB1B, BUB1B-PAK6, C11orf65, C19orf12, CAMKK2, CAV1, CCND2, CCNE1, CCNH, CDH1, CDK12, CDKN1B, CDKN2B-AS1, CHEK1, CHEK2, CHMP4C, CMIP, CNOT2,
CTNNB1, CXCL8, CYP1B1, DESI2, DICER1, DLC1, DNM3, DOK1, DYRK1B, EDNRA, EGFR, EPCAM, ERBB2, ERCC4, ERCC6, EREG, ESR1, EWSR1, FAN1, FANCM, FASN, FBXO11, FGF1, FGFR2, FLI1,
FOLR1, FRAS1, FRY, GADD45A, GBA1LP, GPR150, GPX6, GRIK2, HAGLR, HAGLROS, HAUS6, HDAC6, HLA-B, HNF1A-AS1, HNF1B, HOXB9, HOXD1, HOXD11, HOXD3, HOXD9, IDH1, IDH2, IL11RA, IL6, IL6ST,
ITGA8, JAKMIP2-AS1, JAZF1, JMJD6, KANSL1, KCNH1, KEAP1, KLK10, KRAS, KRT8, LAMA3, LINC00200, LINC00824, LINC02652, LMNA, LRRC46, LRRC59, MACIR, MAP2K1, MAP3K1, MAPK1, MAPK3, MECOM, MET, MIR4435-2HG,
MKI67, MLH1, MLH3, MLLT10, MRE11, MRPS18C, MSH2, MSH6, MSLN, MT-CYB, MT-TT, MTOR, MTX1, MUC16, MYC, NBN, NCAM2, NCLN, NECTIN2, NEK10, NME2, NR5A1, NSF, OPCML, PAK6,
PALB2, PIK3CA, PIK3R1, PLEKHF1, PLEKHM1, PMS1, PMS2, POP4, PPP1CC, PRANCR, PRC1, PRKN, PRTFDC1, PTEN, PTH, PVT1, RAD50, RAD51, RAD51B, RAD51C, RAD51D, RALY, RBL2, RELA, RNF43,
RRAS2, RSPO1, SELENBP1, SH2B3, SH2D4B, SKAP1, SKP2, SLC22A10, SLC2A1, SLC5A5, SLC9A9, SMARCA4, SNCAIP, SOD1, SOD2, SPARC, SPDEF, SRSF10, STAT3, STK11, SULF1, TERT, TGFBR2, THSD7A, TIPARP,
TLR4, TNFSF10, TP53, TP53BP1, TP63, TRMT11, TTC28, TUBA1C, TUBB3, TYMS, UBE2F, UBE2F-SCLY, URI1, USHBP1, WDR77, WNT10A, WNT7A, WRN, WT1, XIAP, XRCC2, YAP1, ZEB1, ZFTA, ZNF423

Gene list: Ovarian Neoplasm
